Organism: Homo sapiens
Source: miEAA, TransmiR Transcription factors precursor

microRNAs (5):
- hsa-mir-143
- hsa-mir-199a-2
- hsa-mir-145
- hsa-mir-214
- hsa-mir-3120

microRNA set: MKL1
